B cell, Kidney, Kidney cancer
Homo sapiens, CellMarker 2.0

Cell Ontology: CL:0000236
Papers: Macrophage HIF-1α Is an Independent Prognostic Indicator in Kidney Cancer. Clinical cancer research : an official journal of the American Association for 2020 (PMID 32586940)
Tissue: Kidney
Condition: Kidney cancer

Marker genes (3):
- CD19 (CD19 molecule): experiment (PMID 32586940)
- CR2 (complement C3d receptor 2): reported as CD21; experiment (PMID 32586940)
- MS4A1 (membrane spanning 4-domains A1): reported as CD20; experiment (PMID 32586940)
